# superior-inferior ventricles

Organism: Mus musculus
Source: Mouse Genome Informatics, Mammalian Phenotype annotations of single-gene genotypes

an abnormality in which the heart ventricles are in a superior-inferior relationship due to abnormal displacement of the ventricular mass along the horizontal plane of its long axis; this frequently occurs together with criss-cross atrio-ventricular relationships

Genes whose perturbation gives this phenotype (10):
- b2b2025Clo: b2b2025Clo/b2b2025Clo
- b2b2350Clo: b2b2350Clo/b2b2350Clo
- b2b2736Clo: b2b2736Clo/b2b2736Clo
- b2b2821Clo: b2b2821Clo/b2b2821Clo
- Cc2d2a (coiled-coil and C2 domain containing 2A): Cc2d2a<b2b1035Clo>/Cc2d2a<b2b1035Clo>
- Ccdc39 (coiled-coil domain containing 39): Ccdc39<b2b2025.1Clo>/Ccdc39<b2b2025.1Clo>
- Cfc1 (cryptic, EGF-CFC family member 1): Cfc1<b2b2736.1Clo>/Cfc1<b2b2736.1Clo>
- Cplane2 (ciliogenesis and planar polarity effector 2): Cplane2<b2b2827Clo>/Cplane2<b2b2827Clo>
- Dnah11 (dynein, axonemal, heavy chain 11): Dnah11<b2b2349Clo>/Dnah11<b2b2349Clo>
- Dnah5 (dynein, axonemal, heavy chain 5): Dnah5<hlb612>/Dnah5<hlb612> PMID:18037990; Dnah5<b2b002Clo>/Dnah5<b2b002Clo>

Identifier: MP:0011254
Synonyms: over-and-under ventricles; supero-inferior heart; upstairs-downstairs heart
Parent terms: is a abnormal heart ventricle morphology; is a abnormal heart position or orientation
